vitamin B6 biosynthetic process
Arabidopsis thaliana, Gene Ontology annotations

The chemical reactions and pathways resulting in the formation of any of the vitamin B6 compounds; pyridoxal, pyridoxamine and pyridoxine and the active form, pyridoxal phosphate.

Identifier: GO:0042819
Synonyms: vitamin B6 anabolism; vitamin B6 biosynthesis; vitamin B6 formation; vitamin B6 synthesis
Parent terms: is a water-soluble vitamin biosynthetic process; is a vitamin B6 metabolic process; is a pyridine-containing compound biosynthetic process
Child terms with annotated genes: pyridoxine biosynthetic process (6); pyridoxal biosynthetic process (1); pyridoxal 5'-phosphate biosynthetic process (9)
Aspect: biological process
Evidence codes: IEA electronic annotation; IMP mutant phenotype

Genes annotated directly (1):
- PDX2 (pyridoxine biosynthesis 2): acts upstream of or within, IMP PMID:16157873 | involved in, IEA

Genes annotated directly: involved in, IEA (4):
- PDX1L4 (putative PDX1-like protein 4)
- PDX1.2 (pyridoxine biosynthesis 1.2)
- RSR4 (Aldolase-type TIM barrel family protein)
- PDX1.1 (pyridoxine biosynthesis 1.1)

Further genes annotated to more specific terms (4):
- AT2G46580 (Pyridoxamine 5'-phosphate oxidase family protein)
- PLR1 (NAD(P)-linked oxidoreductase superfamily protein)
- SOS4 (pfkB-like carbohydrate kinase family protein)
- PPOX
